# BL7647 (MAP3K7)

Organism: Homo sapiens
Source: Harmonizome dataset NURSA Protein Complexes
Set type: protein complex
Association: protein-protein complex associations by identification of protein in complex recovered using IP-MS
Measurement: protein complex by immuno-precipitation followed by mass spectrometry

Genes (138):
- ACTG2 (actin gamma 2, smooth muscle)
- AFF4 (ALF transcription elongation factor 4)
- AMBRA1 (autophagy and beclin 1 regulator 1)
- C4B (complement C4B (Chido/Rodgers blood group))
- CAD (carbamoyl-phosphate synthetase 2, aspartate transcarbamylase, and dihydroorotase)
- CCAR2 (cell cycle and apoptosis regulator 2)
- CCT4 (chaperonin containing TCP1 subunit 4)
- CCT7 (chaperonin containing TCP1 subunit 7)
- CCT8 (chaperonin containing TCP1 subunit 8)
- CDK16 (cyclin dependent kinase 16)
- CEP170 (centrosomal protein 170)
- COPZ1 (coat protein complex I subunit zeta 1)
- DCD (dermcidin)
- DDIT4 (DNA damage inducible transcript 4)
- DDX17 (DEAD-box helicase 17)
- DDX21 (DExD-box helicase 21)
- DDX39A (DExD-box helicase 39A)
- DDX3Y (DEAD-box helicase 3 Y-linked)
- DDX46 (DEAD-box helicase 46)
- DDX5 (DEAD-box helicase 5)
- DDX52 (DExD-box helicase 52)
- DHX15 (DEAH-box helicase 15)
- DHX9 (DExH-box helicase 9)
- DIDO1 (death inducer-obliterator 1)
- DNAH7 (dynein axonemal heavy chain 7)
- DNM2 (dynamin 2)
- DSP (desmoplakin)
- ECT2 (epithelial cell transforming 2)
- EEF1A1 (eukaryotic translation elongation factor 1 alpha 1)
- EEF1A2 (eukaryotic translation elongation factor 1 alpha 2)
- EIF4A3 (eukaryotic translation initiation factor 4A3)
- EPS15L1 (epidermal growth factor receptor pathway substrate 15 like 1)
- EXOSC10 (exosome component 10)
- EXOSC2 (exosome component 2)
- EXOSC6 (exosome component 6)
- FLNA (filamin A)
- GTF2I (general transcription factor IIi)
- H2AC7 (H2A clustered histone 7)
- H4C1 (H4 clustered histone 1)
- HDAC1 (histone deacetylase 1)
- HELLS (helicase, lymphoid specific)
- HNRNPK (heterogeneous nuclear ribonucleoprotein K)
- HNRNPU (heterogeneous nuclear ribonucleoprotein U)
- HSP90AA1 (heat shock protein 90 alpha family class A member 1)
- HSP90AB1 (heat shock protein 90 alpha family class B member 1)
- HSPA1B (heat shock protein family A (Hsp70) member 1B)
- HSPA1L (heat shock protein family A (Hsp70) member 1 like)
- HSPA2 (heat shock protein family A (Hsp70) member 2)
- HSPA5 (heat shock protein family A (Hsp70) member 5)
- HSPA6 (heat shock protein family A (Hsp70) member 6)
- HSPA8 (heat shock protein family A (Hsp70) member 8)
- HSPB1 (heat shock protein family B (small) member 1)
- INPP5D (inositol polyphosphate-5-phosphatase D)
- INPPL1 (inositol polyphosphate phosphatase like 1)
- KIF23 (kinesin family member 23)
- KIF2C (kinesin family member 2C)
- LMNA (lamin A/C)
- LYZ (lysozyme)
- MAD1L1 (mitotic arrest deficient 1 like 1)
- MAP3K7 (mitogen-activated protein kinase kinase kinase 7)
- MATR3 (matrin 3)
- MDC1 (mediator of DNA damage checkpoint 1)
- MED30 (mediator complex subunit 30)
- MIS18BP1 (MIS18 binding protein 1)
- MKI67 (marker of proliferation Ki-67)
- MTREX (Mtr4 exosome RNA helicase)
- NAT10 (N-acetyltransferase 10)
- NOLC1 (nucleolar and coiled-body phosphoprotein 1)
- NPM1 (nucleophosmin 1)
- NUCLEOLIN (nucleolin multifunctional protein)
- NUMA1 (nuclear mitotic apparatus protein 1)
- PARD3 (par-3 family cell polarity regulator)
- PARD6B (par-6 family cell polarity regulator beta)
- PARP1 (poly(ADP-ribose) polymerase 1)
- PBRM1 (polybromo 1)
- PCBP1 (poly(rC) binding protein 1)
- PCBP2 (poly(rC) binding protein 2)
- PCBP3 (poly(rC) binding protein 3)
- POLR1A (RNA polymerase I subunit A)
- POLR1B (RNA polymerase I subunit B)
- POLR1C (RNA polymerase I and III subunit C)
- POLR2A (RNA polymerase II subunit A)
- POLR2E (RNA polymerase II, I and III subunit E)
- PRKCI (protein kinase C iota)
- PRPF40A (pre-mRNA processing factor 40A)
- PSME3 (proteasome activator subunit 3)
- PTBP1 (polypyrimidine tract binding protein 1)
- PUF60 (poly(U) binding splicing factor 60)
- RACGAP1 (Rac GTPase activating protein 1)
- RAVER1 (ribonucleoprotein, PTB binding 1)
- RBBP7 (RB binding protein 7, chromatin remodeling factor)
- RBM39 (RNA binding motif protein 39)
- RFC1 (replication factor C subunit 1)
- RFC3 (replication factor C subunit 3)
- RFC4 (replication factor C subunit 4)
- RFC5 (replication factor C subunit 5)
- RIF1 (replication timing regulatory factor 1)
- RPA1 (replication protein A1)
- RPL7 (ribosomal protein L7)
- RPL8 (ribosomal protein L8)
- RPLP0 (ribosomal protein lateral stalk subunit P0)
- RPRD2 (regulation of nuclear pre-mRNA domain containing 2)
- RPS3 (ribosomal protein S3)
- RPS4X (ribosomal protein S4 X-linked)
- RPS4Y1 (ribosomal protein S4 Y-linked 1)
- RPS8 (ribosomal protein S8)
- RUVBL2 (RuvB like AAA ATPase 2)
- SAMD1 (sterile alpha motif domain containing 1)
- SF3B1 (splicing factor 3b subunit 1)
- SFPQ (splicing factor proline and glutamine rich)
- SKIC2 (SKI2 subunit of superkiller complex)
- SNRPE (small nuclear ribonucleoprotein polypeptide E)
- TAB1 (TGF-beta activated kinase 1 (MAP3K7) binding protein 1)
- TAB2 (TGF-beta activated kinase 1 (MAP3K7) binding protein 2)
- TAB3 (TGF-beta activated kinase 1 (MAP3K7) binding protein 3)
- TARDBP (TAR DNA binding protein)
- TBL3 (transducin beta like 3)
- TCOF1 (treacle ribosome biogenesis factor 1)
- TLE3 (TLE family member 3, transcriptional corepressor)
- TMPO (thymopoietin)
- TOP2A (DNA topoisomerase II alpha)
- TOP2B (DNA topoisomerase II beta)
- TRIM25 (tripartite motif containing 25)
- TRMT1 (tRNA methyltransferase 1)
- TUBA1C (tubulin alpha 1c)
- TUBA3E (tubulin alpha 3e)
- TUBB (tubulin beta class I)
- TUBB2A (tubulin beta 2A class IIa)
- TUBB4B (tubulin beta 4B class IVb)
- TUBB6 (tubulin beta 6 class V)
- TUBB7P (tubulin beta 7 pseudogene)
- U2AF1 (U2 small nuclear RNA auxiliary factor 1)
- U2AF2 (U2 small nuclear RNA auxiliary factor 2)
- UBA52 (ubiquitin A-52 residue ribosomal protein fusion product 1)
- UBQLN1 (ubiquilin 1)
- UBQLN4 (ubiquilin 4)
- XRCC5 (X-ray repair cross complementing 5)
- YWHAE (tyrosine 3-monooxygenase/tryptophan 5-monooxygenase activation protein epsilon)
